Organism: Bos taurus
Source: Gene Ontology annotations
Aspect: molecular function
Evidence codes: IBA biological aspect of ancestor; IEA electronic annotation

Genes annotated directly (4):
- RAB39B (RAB39B, member RAS oncogene family): enables, IBA; IEA
- RAB3B (RAB3B, member RAS oncogene family): enables, IBA
- RAB3C (RAB3C, member RAS oncogene family): enables, IBA
- RAB3A (RAB3A, member RAS oncogene family): enables, IBA

Genes annotated directly: enables, IEA (4):
RAB25, RAB6A, A0AAA9SGM6, RAB11B

GO term: myosin V binding
Binding to a class V myosin; myosin V is a dimeric molecule involved in intracellular transport.
Identifier: GO:0031489
Parent terms: is a myosin binding
